Organism: Homo sapiens
Source: miEAA, GO Annotations indirect mature

microRNAs (76):
hsa-let-7b-5p hsa-miR-1-3p hsa-miR-101-3p hsa-miR-106b-5p hsa-miR-107 hsa-miR-1185-5p hsa-miR-1226-3p hsa-miR-1228-5p hsa-miR-124-3p hsa-miR-125a-5p hsa-miR-125b-5p hsa-miR-128-3p hsa-miR-135a-5p hsa-miR-145-5p hsa-miR-146a-5p hsa-miR-149-5p hsa-miR-15b-5p hsa-miR-16-5p hsa-miR-17-5p hsa-miR-195-5p hsa-miR-198 hsa-miR-204-5p hsa-miR-205-3p hsa-miR-20a-5p hsa-miR-20b-5p
hsa-miR-216a-5p hsa-miR-23b-3p hsa-miR-26a-5p hsa-miR-29b-1-5p hsa-miR-30a-5p hsa-miR-30b-5p hsa-miR-30c-5p hsa-miR-30d-5p hsa-miR-30e-5p hsa-miR-3159 hsa-miR-3185 hsa-miR-320a-3p hsa-miR-335-5p hsa-miR-34a-5p hsa-miR-3605-5p hsa-miR-3606-3p hsa-miR-3620-3p hsa-miR-3679-5p hsa-miR-373-3p hsa-miR-375-3p hsa-miR-4282 hsa-miR-4292 hsa-miR-4501 hsa-miR-451a hsa-miR-4698
hsa-miR-4793-3p hsa-miR-5007-3p hsa-miR-504-5p hsa-miR-513a-3p hsa-miR-513a-5p hsa-miR-513c-3p hsa-miR-5197-3p hsa-miR-519d-3p hsa-miR-548as-3p hsa-miR-548c-3p hsa-miR-555 hsa-miR-568 hsa-miR-5692a hsa-miR-607 hsa-miR-6080 hsa-miR-6742-3p hsa-miR-6791-5p hsa-miR-6861-5p hsa-miR-744-5p hsa-miR-769-5p hsa-miR-7703 hsa-miR-8063 hsa-miR-8485 hsa-miR-9-5p hsa-miR-92b-5p
hsa-miR-93-5p

microRNA set: cytokine receptor binding (GO:0005126)
